# mucopolysaccharidosis type IIIB

Organism: Danio rerio
Source: Alliance of Genome Resources disease annotations
Evidence codes: IEA electronic annotation

A mucopolysaccharidosis III characterized by neurodegeneration, behavioral problems, mild skeletal changes, and shortened life span that has material basis in homozygous or compound heterozygous mutation in NAGLU on chromosome 17q21.2.

Associated genes (1):
- naglu (N-acetylglucosaminidase, alpha): implicated via orthology, IEA based on NAGLU (Hsa)

Identifier: DOID:0111394
Synonyms: MPS 3 B; MPS3B; MPS III B; MPS IIIB; MPSIIIB; MPS IIIB - Sanfilippo syndrome B
Parent terms: is a autosomal recessive disease; is a mucopolysaccharidosis III
